Nystagmus 5, Infantile Periodic Alternating
Rattus norvegicus, Rat Genome Database disease ontology annotations

Identifier: DOID:9005901
Synonyms: Nystagmus, Infantile Periodic Alternating, X-Linked
Parent terms: is a X-linked monogenic disease; is a congenital nystagmus
Evidence codes: ISO sequence orthology

Genes annotated directly (1):
- Frmd7 (FERM domain containing 7): ISO from ClinVar PMID:25741868
